Organism: Rattus norvegicus
Source: Rat Genome Database disease ontology annotations
Evidence codes: ISO sequence orthology

Genes annotated directly (1):
- Chp1 (calcineurin-like EF-hand protein 1): ISO from OMIM

Disease: Spastic Ataxia 9, Autosomal Recessive
Identifier: DOID:9000187
Synonyms: SPAX9
Parent terms: is a spastic ataxia
